GO term: suppression of viral release by host
Species: Macaca mulatta
Database: Gene Ontology annotations
Description: A process in which a host organism stops, prevents or reduces the frequency, rate or extent of the release of a virus with which it is infected, from its cells.
Identifier: GO:0044790
Synonyms: down regulation of release of virus from host; down regulation of viral exit; down regulation of viral release; down regulation of viral release from host cell; down regulation of viral shedding; down-regulation of release of virus from host
Parent terms: is a defense response to virus
Aspect: biological process
Evidence codes: IBA biological aspect of ancestor; IDA direct assay; IEA electronic annotation

Genes annotated directly (3):
- PML (PML nuclear body scaffold): involved in, IEA; IBA
- TRIM11 (tripartite motif containing 11): involved in, IEA; IBA
- TRIM5 (tripartite motif containing 5): involved in, IDA PMID:18248090; IEA

Genes annotated directly: involved in, IEA (10):
TRIM15, TRIM28, TRIM13, TRIM35, TRIM32, TRIM8, TRIM26, TRIM21, MARCHF2, MID2
